Organism: Homo sapiens
Source: Enrichr library DGIdb Drug Targets 2024
Set type: protein targets of a drug or compound
Resource: https://dgidb.org/

Genes (13):
ABCB1 ATAD5 CACNA1C CACNA1D CACNA1F CACNG1 FOS GFAP NOS2 NR1H4 NR3C2 NTF3 SERPINE1

Gene set: NIMODIPINE
